Organism: Homo sapiens
Source: Alliance of Genome Resources disease annotations
Evidence codes: IAGP association of genotype and phenotype

Associated genes (1):
- TGM5 (transglutaminase 5): implicated, IAGP

Disease: peeling skin syndrome 2
A peeling skin syndrome that has material basis in homozygous or compound heterozygous mutation in the TGM5 gene on chromosome 15q15.2.
Identifier: DOID:0070521
Synonyms: acral peeling skin syndrome; APSS; peeling skin syndrome, acral type; PSS2; TGM5-RELATED CONDITION; TGM5-RELATED DISORDERS
Parent terms: is a peeling skin syndrome
